Organism: Bos taurus
Source: Gene Ontology annotations
Aspect: molecular function
Evidence codes: IBA biological aspect of ancestor; IEA electronic annotation; ISS sequence or structural similarity

Genes annotated directly (6):
- ALOX5AP (arachidonate 5-lipoxygenase activating protein): enables, IBA
- LOC281806: enables, IEA; IBA; ISS
- LTC4S (leukotriene C4 synthase): enables, IBA
- MGST1: enables, IEA; IBA; ISS
- MGST3: enables, ISS; IBA; IEA
- PTGES (prostaglandin E synthase): enables, IEA; ISS

Genes annotated directly: enables, IEA; ISS; IBA (6):
- LOC327709
- GSTA4
- GSTA2
- MGST2
- LANCL1
- GSTA1

Genes annotated directly: enables, IEA (9):
- GSTA3
- GSTK1
- GSTM2
- GSTM3
- GSTT2
- GSTZ1
- LOC615514
- LOC783879
- LOC785216

Genes annotated directly: enables, IEA; IBA (6):
- HPGDS (hematopoietic prostaglandin D synthase)
- GSTO2
- GSTA5
- GSTT4
- GSTT1
- LOC100295687

GO term: glutathione transferase activity
Catalysis of the reaction: RX + glutathione = an S-substituted glutathione + a halide anion + H+.
Identifier: GO:0004364
Synonyms: glutathione conjugation reaction
Parent terms: is a transferase activity, transferring alkyl or aryl (other than methyl) groups
